Organism: Danio rerio
Source: Alliance of Genome Resources disease annotations
Evidence codes: IEA electronic annotation; TAS traceable author statement

Associated genes (80):
- ago2 (argonaute RISC catalytic component 2): implicated via orthology, IEA based on AGO2 (Hsa)
- anxa3a (annexin A3a): marker via orthology, IEA based on Anxa3 (Rno)
- anxa3b (annexin A3b): marker via orthology, IEA based on Anxa3 (Rno)
- apoa4a (apolipoprotein A4 a): marker via orthology, IEA based on APOA4 (Hsa)
- apoa4b.1 (apolipoprotein A4 b, tandem duplicate 1): marker via orthology, IEA based on APOA4 (Hsa)
- apoa4b.2 (apolipoprotein A4 b, tandem duplicate 2): marker via orthology, IEA based on APOA4 (Hsa)
- apoa4b.3 (apolipoprotein A4 b, tandem duplicate 3): marker via orthology, IEA based on APOA4 (Hsa)
- bada (BCL2 associated agonist of cell death a): marker via orthology, IEA based on Bad (Rno)
- badb (BCL2 associated agonist of cell death b): marker via orthology, IEA based on Bad (Rno)
- baxa (BCL2 associated X, apoptosis regulator a): marker via orthology, IEA based on Bax (Rno)
- bcl2a (BCL2 apoptosis regulator a): marker via orthology, IEA based on Bcl2 (Rno)
- bdnf (brain derived neurotrophic factor): implicated via orthology, IEA based on BDNF (Hsa), Bdnf (Rno) | marker via orthology, IEA based on Bdnf (Rno)
- becn1 (beclin 1, autophagy related): marker via orthology, IEA based on Becn1 (Rno)
- ccnd2a (cyclin D2, a): marker via orthology, IEA based on Ccnd2 (Rno)
- ccnd2b (cyclin D2, b): marker via orthology, IEA based on Ccnd2 (Rno)
- ccr11.1 (chemokine (C-C motif) receptor 11.1): marker via orthology, IEA based on CCR5 (Hsa)
- ccr2 (C-C motif chemokine receptor 2): marker via orthology, IEA based on CCR5 (Hsa)
- cdkn1bb (cyclin dependent kinase inhibitor 1Bb): marker via orthology, IEA based on Cdkn1b (Rno)
- cfh (complement factor H): marker via orthology, IEA based on CFH (Hsa)
- cfhl1 (complement factor H like 1): marker via orthology, IEA based on CFH (Hsa)
- cfhl2 (complement factor H like 2): marker via orthology, IEA based on CFH (Hsa)
- eef2a.1 (eukaryotic translation elongation factor 2a, tandem duplicate 1): implicated via orthology, IEA based on EEF2 (Hsa)
- eef2a.2 (eukaryotic translation elongation factor 2a, tandem duplicate 2): implicated via orthology, IEA based on EEF2 (Hsa)
- eef2b (eukaryotic translation elongation factor 2b): implicated via orthology, IEA based on EEF2 (Hsa)
- eef2l2 (eukaryotic translation elongation factor 2, like 2): implicated via orthology, IEA based on EEF2 (Hsa)
- epoa (erythropoietin a): marker via orthology, IEA based on EPO (Hsa), Epo (Rno) | implicated via orthology, IEA based on EPO (Hsa)
- epob (erythropoietin b): implicated via orthology, IEA based on EPO (Hsa) | marker via orthology, IEA based on EPO (Hsa), Epo (Rno)
- epor (erythropoietin receptor): marker via orthology, IEA based on Epor (Rno)
- fas (Fas cell surface death receptor): marker via orthology, IEA based on FAS (Hsa)
- foxc1a (forkhead box C1a): implicated via orthology, IEA based on FOXC1 (Hsa)
- foxc1b (forkhead box C1b): implicated via orthology, IEA based on FOXC1 (Hsa)
- foxd3 (forkhead box D3): marker via orthology, IEA based on FOXD3 (Hsa)
- gem (GTP binding protein overexpressed in skeletal muscle): marker via orthology, IEA based on Gem (Rno)
- gmds (GDP-mannose 4,6-dehydratase): implicated, TAS (nfl2) PMID:40571142
- hdac1 (histone deacetylase 1): marker via orthology, IEA based on HDAC1 (Hsa)
- hephl1b (hephaestin like 1b): marker via orthology, IEA based on HEPH (Hsa)
- hnf4a (hepatocyte nuclear factor 4, alpha): marker via orthology, IEA based on HNF4A (Hsa)
- id1 (inhibitor of DNA binding 1, HLH protein): marker via orthology, IEA based on ID1 (Hsa)
- jun (Jun proto-oncogene, AP-1 transcription factor subunit): marker via orthology, IEA based on JUN (Hsa)
- lgr4 (leucine rich repeat containing G protein-coupled receptor 4): implicated via orthology, IEA based on Lgr4 (Mmu)
- lingo1a (leucine rich repeat and Ig domain containing 1a): implicated via orthology, IEA based on LINGO1 (Hsa)
- lingo1b (leucine rich repeat and Ig domain containing 1b): implicated via orthology, IEA based on LINGO1 (Hsa)
- m17 (IL-6 subfamily cytokine M17): implicated via orthology, IEA based on CNTF (Hsa); IEA based on Cntf (Rno)
- map1lc3a (microtubule-associated protein 1 light chain 3 alpha): marker via orthology, IEA based on Map1lc3a (Rno)
- mettl23 (methyltransferase 23, arginine): implicated via orthology, IEA based on Mettl23 (Mmu)
- mhc2d8.45b1 (major histocompatibility complex class II d8.45b1): implicated via orthology, IEA based on HLA-DQB1 (Hsa), HLA-DRB1 (Hsa)
- mhc2dab (major histocompatibility complex class II DAB gene): implicated via orthology, IEA based on HLA-DQB1 (Hsa), HLA-DRB1 (Hsa)
- mhc2dbb (major histocompatibility complex class II DBB gene): implicated via orthology, IEA based on HLA-DQB1 (Hsa), HLA-DRB1 (Hsa)
- mhc2dcb (major histocompatibility complex class II DCB gene): implicated via orthology, IEA based on HLA-DQB1 (Hsa), HLA-DRB1 (Hsa)
- mhc2dgb (major histocompatibility complex class II DGB gene): implicated via orthology, IEA based on HLA-DQB1 (Hsa), HLA-DRB1 (Hsa)
- mmp9 (matrix metallopeptidase 9): marker via orthology, IEA based on MMP9 (Hsa)
- muc5d (mucin 5d): marker via orthology, IEA based on MUC5AC (Hsa)
- myoc (myocilin): implicated via orthology, IEA based on MYOC (Hsa)
- ngfa (nerve growth factor a (beta polypeptide)): marker via orthology, IEA based on Ngf (Rno)
- ngfb (nerve growth factor b (beta polypeptide)): marker via orthology, IEA based on Ngf (Rno)
- ngfrb (nerve growth factor receptor b): implicated via orthology, IEA based on Ngfr (Rno)
- ntrk2a (neurotrophic tyrosine kinase, receptor, type 2a): implicated via orthology, IEA based on Ntrk2 (Rno)
- opa1 (OPA1 mitochondrial dynamin like GTPase): implicated via orthology, IEA based on OPA1 (Hsa)
- optn (optineurin): implicated via orthology, IEA based on OPTN (Hsa)
- pbx1a (pre-B-cell leukemia homeobox 1a): marker via orthology, IEA based on PBX1 (Hsa)
- pbx1b (pre-B-cell leukemia homeobox 1b): marker via orthology, IEA based on PBX1 (Hsa), Pbx1 (Rno)
- pitx2 (paired-like homeodomain 2): implicated via orthology, IEA based on Pitx2 (Mmu)
- ptgs1 (prostaglandin-endoperoxide synthase 1): marker via orthology, IEA based on PTGS1 (Hsa)
- ptpn11a (protein tyrosine phosphatase non-receptor type 11a): marker via orthology, IEA based on PTPN11 (Hsa), Ptpn11 (Rno) | implicated via orthology, IEA based on Ptpn11 (Rno)
- ptpn11b (protein tyrosine phosphatase non-receptor type 11b): marker via orthology, IEA based on PTPN11 (Hsa)
- rftn1a (raftlin, lipid raft linker 1a): marker via orthology, IEA based on RFTN1 (Hsa)
- selenbp1 (selenium binding protein 1): marker via orthology, IEA based on SELENBP1 (Hsa)
- serpine1 (serpin peptidase inhibitor, clade E (nexin, plasminogen activator inhibitor type 1), member 1): marker via orthology, IEA based on SERPINE1 (Hsa)
- sh3pxd2b (SH3 and PX domains 2B): implicated via orthology, IEA based on Sh3pxd2b (Mmu)
- sncga (synuclein, gamma a): marker via orthology, IEA based on SNCG (Hsa), Sncg (Rno)
- sncgb (synuclein, gamma b (breast cancer-specific protein 1)): marker via orthology, IEA based on SNCG (Hsa), Sncg (Rno)
- sqstm1 (sequestosome 1): marker via orthology, IEA based on Sqstm1 (Rno)
- tnfa (tumor necrosis factor a (TNF superfamily, member 2)): marker via orthology, IEA based on Tnf (Rno)
- txna (thioredoxin a): marker via orthology, IEA based on Txn1 (Rno)
- txnb (thioredoxin b): marker via orthology, IEA based on Txn1 (Rno)
- txnipa (thioredoxin interacting protein a): marker via orthology, IEA based on Txnip (Rno)
- vegfaa (vascular endothelial growth factor Aa): implicated via orthology, IEA based on Vegfa (Rno)
- vegfab (vascular endothelial growth factor Ab): implicated via orthology, IEA based on Vegfa (Rno)
- wdr36 (WD repeat domain 36): implicated via orthology, IEA based on WDR36 (Hsa)
- zgc:153993 (zgc:153993): marker via orthology, IEA based on Bax (Rno)

Further genes annotated to more specific terms (85):
stra6, col18a1b, glulb, pax6b, gstm.1, sbf2, gstm.2, cav1, gucy1a1, cdk7, esr2b, hbl2, thbs1a, slc1a3b, gstt1a, asb10, prss56, gpnmb, elnb, slc1a1, glula, thbs1b, meis2a, hspd1, slc1a3a,
crp6, cdkn2, cat, opcml, apoea, meis2b, tlr4ba, apoeb, il6, acvr1l, sod2, mthfr, col18a1a, adrb2a, cav2, anapc2, cdkn1a, slc4a4a, elna, il10, tbk1, tek, esr2a, afap1, myrf,
tyr, lamb2, mbl2, cyp1b1, crp7, crp4, hgfb, adipoqb, hbl4, col6a3, lyst, tfap2b, crp3, efemp1, adrb2b, adipoqa, pon1, hbl1, adrb1, tap1, ogg1, pax6a, clu, edn1, tnfb,
tp53, slc4a4b, hgfa, gstt1b, apcs, loxl1, sod1, crp5, fbn1, lrp2a

Disease: glaucoma
An eye disease that is characterized by an unstable or a sustained increase in the intraocular pressure which the eye cannot withstand without damage to its structure or impairment of its function.
Identifier: DOID:1686
Synonyms: glaucomas
Parent terms: is a eye disease; is a ocular hypertension
Child terms with annotated genes: primary congenital glaucoma (7); proximal renal tubular acidosis-ocular anomaly syndrome (2); Weill-Marchesani syndrome 2 (1); anterior segment dysgenesis 3 (2); anterior segment dysgenesis 4 (1); open-angle glaucoma (78); phacogenic glaucoma (20); angle-closure glaucoma (19); neovascular glaucoma (4); Early-Onset Glaucoma (1)
